Organism: Homo sapiens
Source: Enrichr library DisGeNET
Set type: genes associated with a disease
Resource: https://www.disgenet.org

Genes (98):
AAAS, AAGAB, ABCA12, AKT1, ALOX12B, ALOXE3, AQP5, ATP2A2, BRAF, CARD14, CAST, CD28, CDH17, CERS3, CFTR, COG6, COL14A1, CSTA, CTLA4, CTSC, DES, DSC2, DSC3, DSG1, DSG2,
DSP, ELOVL4, ENPP1, FERMT1, FGFR2, GJA1, GJB2, GJB3, GJB4, GJB6, GMPPA, HPGD, JUP, KANK2, KDSR, KLKB1, KLLN, KRAS, KRT1, KRT10, KRT14, KRT16, KRT17, KRT2, KRT5,
KRT6A, KRT6B, KRT6C, KRT83, KRT9, LIPH, LORICRIN, MAP2K1, MAP2K2, MBTPS2, MT-TS1, NECTIN1, NIPAL4, NLRP1, PEPD, PIGL, PIGO, PIK3CA, PKP1, PLEC, PNPLA1, POMP, PTEN, RARA, RARG,
RECQL4, RHBDF2, RSPO1, SACK1G, SASH1, SAT1, SDHB, SDHC, SDHD, SDR9C7, SEC23B, SERPINB7, SLURP1, SMARCAD1, SNAP29, TAT, TGM1, TNFRSF1B, TNXB, TP63, TRAPPC11, TRPV3, WNT10A

Gene set: Palmoplantar Keratosis
